multivesicular body
Drosophila melanogaster, FlyBase phenotype annotations (phenotypic class, or the anatomical structure affected)

Genes whose perturbation gives this phenotype (12):
- Rab11 (Rab11): Rab11<EP3017> (somatic clone) PMID:15728675
- VhaSFD (Vacuolar H[+]-ATPase SFD subunit): VhaSFD<EY04644> (larval stage, somatic clone) PMID:20460366
- Trpml (Transient receptor potential cation channel, mucolipin): Trpml<1> PMID:22863314
- Vha68-2 (Vacuolar H[+] ATPase 68 kDa subunit 2): Vha68-2<R6> (larval stage, somatic clone) PMID:20460366
- Vps35 (Vacuolar protein sorting 35): Vps35<E42> (larval stage) PMID:30176986
- Vps60 (Vacuolar protein sorting 60): Vps60<9.2> (third instar larval stage) PMID:31412999
- CG8176 (uncharacterized protein): Sgip1<KO-WS> (absent, larval stage) PMID:39332416
- stnA (stoned A): stnA<12> PMID:10407025; stnA<14> PMID:10407025; stnA<15> PMID:10407025; 1 more
- Vha55 (Vacuolar H[+]-ATPase 55kD subunit): Vha55<j2E9> (larval stage, somatic clone) PMID:20460366
- PIP4K (Phosphatidylinositol 5-phosphate 4-kinase): PIP4K<29> (pupal stage, conditional) PMID:28507272
- hook (hook): hook<8> PMID:10198042; hook<11> PMID:10198042
- stnB (stoned B): stnB<14> PMID:10407025; stnB<15> PMID:10407025; stnB<12> PMID:10407025; 1 more
